Relations of Homo sapiens CAMKK1 in MSigDB transcription factor motif sets, through Pathway Commons

CAMKK1 has its expression controlled by BACH1; BACH2; JUN; MAFG; MYC; MYOD1; NF1; NFE2; NFE2L1; SP1; SREBF1; TCF3; ZEB1.